# XMP salvage

Organism: Saccharomyces cerevisiae S288C
Source: Gene Ontology annotations
Aspect: biological process
Evidence codes: IBA biological aspect of ancestor; IMP mutant phenotype

Any process which produces xanthosine monophosphate from derivatives of it, without de novo synthesis.

Genes annotated directly (2):
- HPT1 (hypoxanthine phosphoribosyltransferase): involved in, IBA
- XPT1 (xanthine phosphoribosyltransferase): involved in, IMP PMID:10217799; IBA

Identifier: GO:0032265
Parent terms: is a XMP biosynthetic process; is a purine ribonucleotide salvage
